microRNA set: AMER1 mutants destabilize the destruction complex
Species: Homo sapiens
Database: miEAA, miRPathDB Reactome mature

microRNAs (12):
hsa-miR-6510-5p, hsa-miR-3138, hsa-miR-1297, hsa-miR-410-3p, hsa-miR-346, hsa-miR-8068, hsa-miR-4465, hsa-miR-16-5p, hsa-miR-4272, hsa-miR-135b-5p, hsa-miR-3977, hsa-miR-6505-5p
